Cap
Caenorhabditis elegans, WormBase anatomy annotations

embryonic cell

Identifier: WBbt:0006229
Parent terms: is a embryonic cell

Genes expressed here (13):
- pal-1 (Homeobox protein pal-1): WBPaper00002573; WBPaper00004499 | uncertain, WBPaper00025032
- sdz-36 (SKN-1 Dependent Zygotic transcript): WBPaper00024645
- mrg-1 (Mortality factor related protein 1): WBPaper00028985
- mes-3 (Polycomb protein mes-3): WBPaper00005019
- sdz-4 (F-box domain-containing protein): WBPaper00024645
- nhr-2 (Nuclear hormone receptor family member nhr-2): WBPaper00040986; WBPaper00002779
- unc-40 (Netrin receptor unc-40): WBPaper00002571
- plp-1 (Transcriptional activator plp-1): WBPaper00032400
- scc-1 (Sister chromatid cohesion protein 1): WBPaper00005937
- inx-3 (Innexin-3): WBPaper00005835
- sun-1 (Sun domain-containing protein 1): WBPaper00006526
- hcp-3 (Histone H3-like centromeric protein hcp-3): uncertain, WBPaper00005281
- sdz-33 (F-box associated domain-containing protein sdz-33): WBPaper00024645

Genes expressed here: WBPaper00040986 (11):
tbx-8, hnd-1, hsp-3, sea-1, die-1, aptf-4, ref-1, lin-39, hmg-11, F38C2.7, egl-27
